Set: CAMK2-delta-MASH1 promoter-coactivator complex
Species: Homo sapiens
Database: Harmonizome dataset CORUM Protein Complexes
Link: http://mips.helmholtz-muenchen.de/genre/proj/corum/complexdetails.html?id=3142
Set type: protein complex
Association: protein-protein complex associations from curated complexes
Measurement: association by literature curation

Genes (8):
KAT2B CAMK2D NONO PARP1 POLR2A CREBBP HES1 SRC
